Organism: Xenopus tropicalis
Source: Gene Ontology annotations
Aspect: cellular component
Evidence codes: IBA biological aspect of ancestor

Genes annotated directly (1):
- lcp2 (lymphocyte cytosolic protein 2): part of, IBA

GO term: TCR signalosome
A multi-protein complex containing at least the T-cell receptor complex and the LAT (linker for activation of T cells) scaffold protein. Also contains a variety of signaling proteins including co-receptors, kinases, phosphatases and adaptors such as CD8. Connects events on the plasma membrane to distal signaling cascades to ultimately modulate T cell biology.
Identifier: GO:0036398
Synonyms: LAT signalosome; linker for activation of T cells signalosome
Parent terms: is a protein-containing complex
